Organism: Homo sapiens
Source: Harmonizome dataset GAD Gene-Disease Associations
Set type: disease
Association: gene-disease associations curated from genetic association studies
Measurement: genetic association by data aggregation from genome-wide association and other genetic association studies

Genes (56):
- ADAMTS15 (ADAM metallopeptidase with thrombospondin type 1 motif 15)
- ADARB2 (adenosine deaminase RNA specific B2 (inactive))
- ADPGK (ADP dependent glucokinase)
- AFF3 (ALF transcription elongation factor 3)
- ANKRD44 (ankyrin repeat domain 44)
- AVEN (apoptosis and caspase activation inhibitor)
- BBX (BBX high mobility group box domain containing)
- CAMK4 (calcium/calmodulin dependent protein kinase IV)
- CCND3 (cyclin D3)
- CCSER1 (coiled-coil serine rich protein 1)
- CDK8 (cyclin dependent kinase 8)
- CHCHD5 (coiled-coil-helix-coiled-coil-helix domain containing 5)
- COL22A1 (collagen type XXII alpha 1 chain)
- CSMD1 (CUB and Sushi multiple domains 1)
- DAB1 (DAB adaptor protein 1)
- DLGAP1 (DLG associated protein 1)
- DST (dystonin)
- EBF1 (EBF transcription factor 1)
- ESR1 (estrogen receptor 1)
- EXOG (exo/endonuclease G)
- FARP1 (FERM, ARH/RhoGEF and pleckstrin domain protein 1)
- FGF14 (fibroblast growth factor 14)
- FRY (FRY microtubule binding protein)
- GAD2 (glutamate decarboxylase 2)
- GALNTL6 (polypeptide N-acetylgalactosaminyltransferase like 6)
- GCSAML (germinal center associated signaling and motility like)
- GPR39 (G protein-coupled receptor 39)
- HAPSTR1 (HUWE1 associated protein modifying stress responses)
- IRS2 (insulin receptor substrate 2)
- ITPRID1 (ITPR interacting domain containing 1)
- KALRN (kalirin RhoGEF kinase)
- KRT76 (keratin 76)
- LDLRAD4 (low density lipoprotein receptor class A domain containing 4)
- LMTK2 (lemur tail kinase 2)
- LMX1A (LIM homeobox transcription factor 1 alpha)
- LNX1 (ligand of numb-protein X 1)
- MEGF11 (multiple EGF like domains 11)
- MKLN1 (muskelin 1)
- NACC2 (NACC family member 2)
- NEO1 (neogenin 1)
- NFATC1 (nuclear factor of activated T cells 1)
- NSUN2 (NOP2/Sun RNA methyltransferase 2)
- NT5DC4 (5'-nucleotidase domain containing 4)
- PHLDB2 (pleckstrin homology like domain family B member 2)
- PLCXD2 (phosphatidylinositol specific phospholipase C X domain containing 2)
- PTCHD4 (patched domain containing 4)
- RFTN2 (raftlin family member 2)
- SCFD2 (sec1 family domain containing 2)
- SHANK2 (SH3 and multiple ankyrin repeat domains 2)
- SLC39A10 (solute carrier family 39 member 10)
- SLF2 (SMC5/6 complex localization factor 2)
- SMARCA2 (SWI/SNF related BAF chromatin remodeling complex subunit ATPase 2)
- SPAG9 (sperm associated antigen 9)
- THRB (thyroid hormone receptor beta)
- TNNI3K (TNNI3 interacting kinase)
- ZFYVE28 (zinc finger FYVE-type containing 28)

Gene set: body fat distribution
Deposits of ADIPOSE TISSUE throughout the body. The pattern of fat deposits in the body regions is an indicator of health status. Excess ABDOMINAL FAT increases health risks more than excess fat around the hips or thighs, therefore, WAIST-HIP RATIO is often used to determine health risks. (Experimental Factor Ontology, EFO_0004341)
